poly-ADP-D-ribose binding
Caenorhabditis elegans, Gene Ontology annotations

Binding to polymeric ADP-D-ribose, a polymer that is composed of poly-ADP-D-ribose units linked through 1,2-glycosidic bonds at the ribose ring.

Identifier: GO:0072572
Synonyms: pADPr binding
Parent terms: is a carbohydrate derivative binding
Aspect: molecular function
Evidence codes: IBA biological aspect of ancestor; IEA electronic annotation

Genes annotated directly (1):
- JC8.7 (Zinc finger, CCHC-type): enables, IBA

Genes annotated directly: enables, IEA; IBA (4):
C02B8.6, C26B9.6, C55A6.1, Y105E8A.14
